Organism: Homo sapiens
Source: miEAA, GO Annotations indirect mature

microRNAs (241):
hsa-miR-2115-3p, hsa-miR-5682, hsa-miR-1237-3p, hsa-miR-93-5p, hsa-miR-593-3p, hsa-miR-6888-3p, hsa-let-7d-3p, hsa-miR-144-3p, hsa-miR-330-5p, hsa-miR-17-5p, hsa-miR-20a-5p, hsa-miR-369-3p, hsa-miR-126-3p, hsa-miR-125a-5p, hsa-miR-372-3p, hsa-miR-4735-5p, hsa-miR-7977, hsa-miR-361-5p, hsa-miR-518c-5p, hsa-miR-4497, hsa-miR-670-5p, hsa-miR-134-5p, hsa-miR-7-1-3p, hsa-miR-320a-3p, hsa-miR-8485,
hsa-miR-107, hsa-miR-124-3p, hsa-miR-6748-5p, hsa-miR-4483, hsa-miR-483-3p, hsa-miR-5692b, hsa-miR-29b-3p, hsa-miR-4524a-5p, hsa-miR-7110-3p, hsa-miR-128-3p, hsa-miR-450a-1-3p, hsa-miR-6873-3p, hsa-miR-200c-3p, hsa-miR-200b-3p, hsa-miR-20b-5p, hsa-miR-548ax, hsa-miR-34b-3p, hsa-miR-106b-5p, hsa-miR-199a-5p, hsa-miR-16-5p, hsa-miR-29a-3p, hsa-miR-4652-3p, hsa-miR-205-3p, hsa-miR-192-5p, hsa-miR-5196-5p,
hsa-miR-633, hsa-miR-5011-5p, hsa-miR-367-5p, hsa-miR-5193, hsa-miR-34a-5p, hsa-miR-4263, hsa-miR-568, hsa-miR-4328, hsa-miR-718, hsa-miR-548ao-5p, hsa-miR-147a, hsa-miR-497-5p, hsa-miR-297, hsa-miR-374a-5p, hsa-miR-6769b-5p, hsa-miR-95-5p, hsa-miR-1224-5p, hsa-miR-22-3p, hsa-miR-675-5p, hsa-miR-6858-5p, hsa-miR-6793-5p, hsa-miR-5694, hsa-miR-6759-5p, hsa-miR-6083, hsa-miR-6838-5p,
hsa-miR-5690, hsa-miR-607, hsa-miR-6076, hsa-miR-101-3p, hsa-miR-3619-3p, hsa-miR-133a-3p, hsa-miR-3680-3p, hsa-miR-26a-1-3p, hsa-miR-520g-3p, hsa-miR-3681-3p, hsa-miR-4677-5p, hsa-miR-6873-5p, hsa-miR-5585-5p, hsa-miR-106a-5p, hsa-miR-3671, hsa-miR-3191-5p, hsa-miR-190a-3p, hsa-miR-374b-3p, hsa-miR-296-5p, hsa-miR-206, hsa-miR-1267, hsa-miR-2114-5p, hsa-miR-155-5p, hsa-miR-146a-5p, hsa-miR-216a-3p,
hsa-miR-130a-3p, hsa-miR-590-5p, hsa-miR-3163, hsa-miR-4689, hsa-miR-4719, hsa-miR-3915, hsa-miR-19b-3p, hsa-miR-122-5p, hsa-miR-2116-5p, hsa-miR-567, hsa-miR-1277-5p, hsa-miR-5588-5p, hsa-miR-1252-3p, hsa-miR-1-5p, hsa-miR-3662, hsa-miR-646, hsa-miR-125a-3p, hsa-miR-422a, hsa-miR-186-5p, hsa-miR-8055, hsa-miR-335-5p, hsa-miR-1207-5p, hsa-miR-140-5p, hsa-miR-326, hsa-miR-4753-3p,
hsa-miR-145-5p, hsa-miR-378a-3p, hsa-miR-3924, hsa-miR-29c-3p, hsa-miR-663a, hsa-miR-6769a-5p, hsa-miR-3646, hsa-miR-4799-3p, hsa-miR-126-5p, hsa-miR-4666b, hsa-miR-3182, hsa-miR-3614-3p, hsa-miR-484, hsa-miR-15b-5p, hsa-miR-660-3p, hsa-miR-141-5p, hsa-miR-4720-5p, hsa-miR-5588-3p, hsa-miR-6756-5p, hsa-miR-495-3p, hsa-miR-504-5p, hsa-miR-6875-5p, hsa-miR-744-5p, hsa-miR-6797-3p, hsa-miR-942-5p,
hsa-miR-21-5p, hsa-miR-211-5p, hsa-miR-7-2-3p, hsa-miR-3120-5p, hsa-miR-5582-3p, hsa-miR-8066, hsa-miR-101-5p, hsa-miR-299-3p, hsa-miR-203a-3p, hsa-miR-6824-3p, hsa-miR-429, hsa-miR-6745, hsa-miR-574-3p, hsa-miR-185-5p, hsa-miR-598-5p, hsa-miR-4763-3p, hsa-miR-106a-3p, hsa-miR-181a-5p, hsa-miR-3613-3p, hsa-miR-5011-3p, hsa-miR-363-5p, hsa-miR-520h, hsa-miR-6846-3p, hsa-miR-15a-5p, hsa-miR-4690-3p,
hsa-miR-503-5p, hsa-miR-4747-5p, hsa-miR-130b-5p, hsa-miR-4425, hsa-miR-424-5p, hsa-miR-7843-3p, hsa-miR-4729, hsa-miR-330-3p, hsa-miR-9-5p, hsa-miR-6844, hsa-miR-29b-1-5p, hsa-miR-6871-3p, hsa-miR-103a-2-5p, hsa-miR-4789-5p, hsa-miR-603, hsa-miR-5692a, hsa-miR-1265, hsa-miR-3928-3p, hsa-miR-3171, hsa-miR-377-3p, hsa-miR-5685, hsa-miR-3126-5p, hsa-miR-4743-3p, hsa-miR-6817-3p, hsa-miR-3128,
hsa-miR-1-3p, hsa-miR-423-3p, hsa-miR-5688, hsa-miR-5692c, hsa-miR-7849-3p, hsa-miR-4776-3p, hsa-miR-195-5p, hsa-miR-6895-3p, hsa-miR-6764-3p, hsa-miR-16-1-3p, hsa-miR-199a-3p, hsa-miR-302d-3p, hsa-miR-3941, hsa-miR-374b-5p, hsa-miR-576-5p, hsa-miR-362-3p, hsa-miR-942-3p, hsa-miR-6870-3p, hsa-miR-410-3p, hsa-miR-4524b-5p, hsa-miR-329-3p, hsa-miR-129-5p, hsa-miR-1293, hsa-miR-24-3p, hsa-miR-373-3p,
hsa-miR-22-5p, hsa-miR-4736, hsa-miR-383-5p, hsa-miR-205-5p, hsa-miR-6766-5p, hsa-miR-4684-3p, hsa-miR-1304-5p, hsa-miR-324-3p, hsa-miR-6814-5p, hsa-miR-3147, hsa-miR-451b, hsa-miR-26a-2-3p, hsa-miR-150-5p, hsa-miR-6818-3p, hsa-miR-7150, hsa-miR-192-3p

microRNA set: positive regulation of vascular permeability (GO:0043117)
